# high-affinity iron exporter complex

Organism: Saccharomyces cerevisiae S288C
Source: Gene Ontology annotations
Aspect: cellular component
Evidence codes: IPI physical interaction

A protein complex which transports ferrous iron (Fe(III) or Fe3+) ions from the vacuole, the main storage component of intracellular free iron, into the cytoplasm in a low iron environment.

Genes annotated directly (2):
- FET5 (ferroxidase FET5): part of, IPI PMID:10608875
- FTH1 (Fth1p): part of, IPI PMID:10608875

Identifier: GO:0061841
Synonyms: high affinity iron exporter complex
Parent terms: is a transmembrane transporter complex; is a ferroxidase complex; part of vacuolar membrane
